Organism: Mus musculus
Source: miEAA, GO Annotations indirect mature

microRNAs (463):
mmu-let-7a-5p, mmu-let-7b-5p, mmu-miR-101a-3p, mmu-miR-101b-3p, mmu-miR-103-3p, mmu-miR-105, mmu-miR-106a-5p, mmu-miR-106b-5p, mmu-miR-107-3p, mmu-miR-10a-5p, mmu-miR-10b-5p, mmu-miR-1187, mmu-miR-1191a, mmu-miR-1192, mmu-miR-1194, mmu-miR-1195, mmu-miR-1197-3p, mmu-miR-1198-5p, mmu-miR-1199-5p, mmu-miR-122-5p, mmu-miR-124-3p, mmu-miR-124-5p, mmu-miR-1251-5p, mmu-miR-125a-3p, mmu-miR-125a-5p,
mmu-miR-125b-5p, mmu-miR-1264-3p, mmu-miR-126a-3p, mmu-miR-126a-5p, mmu-miR-127-3p, mmu-miR-128-3p, mmu-miR-129-1-3p, mmu-miR-129-2-3p, mmu-miR-129-5p, mmu-miR-1298-5p, mmu-miR-1306-3p, mmu-miR-1306-5p, mmu-miR-130a-3p, mmu-miR-130b-3p, mmu-miR-132-3p, mmu-miR-133a-3p, mmu-miR-133a-5p, mmu-miR-133b-3p, mmu-miR-134-5p, mmu-miR-136-5p, mmu-miR-137-3p, mmu-miR-138-5p, mmu-miR-139-5p, mmu-miR-140-3p, mmu-miR-140-5p,
mmu-miR-141-3p, mmu-miR-142a-3p, mmu-miR-142a-5p, mmu-miR-143-3p, mmu-miR-143-5p, mmu-miR-144-3p, mmu-miR-145a-5p, mmu-miR-145b, mmu-miR-146a-3p, mmu-miR-146a-5p, mmu-miR-146b-5p, mmu-miR-148a-3p, mmu-miR-148b-3p, mmu-miR-149-5p, mmu-miR-150-5p, mmu-miR-151-5p, mmu-miR-152-3p, mmu-miR-153-3p, mmu-miR-154-3p, mmu-miR-154-5p, mmu-miR-155-5p, mmu-miR-15a-5p, mmu-miR-16-5p, mmu-miR-17-5p, mmu-miR-181a-5p,
mmu-miR-181b-5p, mmu-miR-181c-5p, mmu-miR-181d-5p, mmu-miR-182-5p, mmu-miR-183-5p, mmu-miR-1843a-5p, mmu-miR-185-5p, mmu-miR-186-5p, mmu-miR-188-3p, mmu-miR-188-5p, mmu-miR-1894-5p, mmu-miR-1896, mmu-miR-1897-5p, mmu-miR-18a-5p, mmu-miR-18b-5p, mmu-miR-1905, mmu-miR-1906, mmu-miR-190a-5p, mmu-miR-1912-3p, mmu-miR-1927, mmu-miR-1928, mmu-miR-1929-5p, mmu-miR-1930-5p, mmu-miR-1931, mmu-miR-1933-3p,
mmu-miR-1934-5p, mmu-miR-1936, mmu-miR-1941-3p, mmu-miR-1941-5p, mmu-miR-1943-5p, mmu-miR-1947-5p, mmu-miR-1948-3p, mmu-miR-1952, mmu-miR-1954, mmu-miR-1955-3p, mmu-miR-1955-5p, mmu-miR-1958, mmu-miR-195a-5p, mmu-miR-1962, mmu-miR-1964-5p, mmu-miR-196a-5p, mmu-miR-1983, mmu-miR-199a-3p, mmu-miR-199a-5p, mmu-miR-19a-3p, mmu-miR-19b-3p, mmu-miR-1a-3p, mmu-miR-1b-5p, mmu-miR-200a-3p, mmu-miR-200b-3p,
mmu-miR-200c-3p, mmu-miR-201-5p, mmu-miR-202-3p, mmu-miR-202-5p, mmu-miR-203-3p, mmu-miR-203-5p, mmu-miR-204-5p, mmu-miR-205-5p, mmu-miR-206-3p, mmu-miR-208a-3p, mmu-miR-208b-3p, mmu-miR-20a-5p, mmu-miR-20b-5p, mmu-miR-210-3p, mmu-miR-211-5p, mmu-miR-214-3p, mmu-miR-216b-5p, mmu-miR-217-5p, mmu-miR-2183, mmu-miR-219a-5p, mmu-miR-21a-5p, mmu-miR-22-3p, mmu-miR-221-3p, mmu-miR-222-3p, mmu-miR-223-3p,
mmu-miR-23a-3p, mmu-miR-23b-3p, mmu-miR-24-1-5p, mmu-miR-24-2-5p, mmu-miR-24-3p, mmu-miR-25-3p, mmu-miR-26a-5p, mmu-miR-26b-5p, mmu-miR-27a-3p, mmu-miR-27a-5p, mmu-miR-27b-3p, mmu-miR-2861, mmu-miR-28b, mmu-miR-28c, mmu-miR-290a-5p, mmu-miR-291a-3p, mmu-miR-291b-3p, mmu-miR-292a-5p, mmu-miR-294-3p, mmu-miR-295-3p, mmu-miR-296-3p, mmu-miR-297a-5p, mmu-miR-297b-3p, mmu-miR-297b-5p, mmu-miR-297c-5p,
mmu-miR-298-5p, mmu-miR-29a-3p, mmu-miR-29b-2-5p, mmu-miR-29b-3p, mmu-miR-29c-3p, mmu-miR-301a-3p, mmu-miR-301b-3p, mmu-miR-302a-3p, mmu-miR-302b-3p, mmu-miR-302d-3p, mmu-miR-3057-3p, mmu-miR-3057-5p, mmu-miR-3059-5p, mmu-miR-3061-3p, mmu-miR-3064-5p, mmu-miR-3065-5p, mmu-miR-3066-5p, mmu-miR-3071-5p, mmu-miR-3072-3p, mmu-miR-3074-1-3p, mmu-miR-3076-5p, mmu-miR-3078-5p, mmu-miR-3080-3p, mmu-miR-3082-3p, mmu-miR-3082-5p,
mmu-miR-3083-5p, mmu-miR-3084-3p, mmu-miR-3085-3p, mmu-miR-3086-3p, mmu-miR-3087-3p, mmu-miR-3089-5p, mmu-miR-3090-3p, mmu-miR-3093-5p, mmu-miR-3095-3p, mmu-miR-3097-3p, mmu-miR-3097-5p, mmu-miR-3098-3p, mmu-miR-3098-5p, mmu-miR-30a-5p, mmu-miR-30b-5p, mmu-miR-30c-5p, mmu-miR-30d-5p, mmu-miR-30e-5p, mmu-miR-31-5p, mmu-miR-3101-5p, mmu-miR-3102-3p, mmu-miR-3103-3p, mmu-miR-3106-5p, mmu-miR-3108-5p, mmu-miR-3109-3p,
mmu-miR-3110-5p, mmu-miR-320-3p, mmu-miR-323-3p, mmu-miR-324-3p, mmu-miR-324-5p, mmu-miR-326-3p, mmu-miR-329-3p, mmu-miR-33-5p, mmu-miR-335-3p, mmu-miR-335-5p, mmu-miR-338-3p, mmu-miR-338-5p, mmu-miR-339-5p, mmu-miR-340-5p, mmu-miR-342-3p, mmu-miR-343, mmu-miR-344-3p, mmu-miR-344b-3p, mmu-miR-344c-3p, mmu-miR-344d-3p, mmu-miR-344e-3p, mmu-miR-344g-3p, mmu-miR-345-3p, mmu-miR-346-5p, mmu-miR-3470a,
mmu-miR-3470b, mmu-miR-3471, mmu-miR-3472, mmu-miR-3473a, mmu-miR-3473c, mmu-miR-3473d, mmu-miR-34a-3p, mmu-miR-34a-5p, mmu-miR-34b-3p, mmu-miR-34b-5p, mmu-miR-34c-5p, mmu-miR-350-3p, mmu-miR-351-5p, mmu-miR-361-5p, mmu-miR-3618-3p, mmu-miR-362-3p, mmu-miR-362-5p, mmu-miR-363-3p, mmu-miR-363-5p, mmu-miR-369-3p, mmu-miR-369-5p, mmu-miR-370-3p, mmu-miR-374b-5p, mmu-miR-375-3p, mmu-miR-376b-3p,
mmu-miR-377-3p, mmu-miR-378b, mmu-miR-380-3p, mmu-miR-381-3p, mmu-miR-384-3p, mmu-miR-384-5p, mmu-miR-3963, mmu-miR-3967, mmu-miR-3968, mmu-miR-3971, mmu-miR-410-3p, mmu-miR-411-5p, mmu-miR-412-3p, mmu-miR-425-5p, mmu-miR-429-3p, mmu-miR-434-3p, mmu-miR-448-3p, mmu-miR-448-5p, mmu-miR-449a-5p, mmu-miR-450b-5p, mmu-miR-451a, mmu-miR-452-3p, mmu-miR-452-5p, mmu-miR-453, mmu-miR-455-3p,
mmu-miR-455-5p, mmu-miR-465a-3p, mmu-miR-465a-5p, mmu-miR-465b-3p, mmu-miR-465b-5p, mmu-miR-465c-3p, mmu-miR-465c-5p, mmu-miR-466a-3p, mmu-miR-466a-5p, mmu-miR-466b-3p, mmu-miR-466c-3p, mmu-miR-466d-3p, mmu-miR-466d-5p, mmu-miR-466e-3p, mmu-miR-466e-5p, mmu-miR-466f, mmu-miR-466f-3p, mmu-miR-466g, mmu-miR-466h-5p, mmu-miR-466i-3p, mmu-miR-466i-5p, mmu-miR-466j, mmu-miR-466k, mmu-miR-466l-3p, mmu-miR-466l-5p,
mmu-miR-466m-3p, mmu-miR-466m-5p, mmu-miR-466n-3p, mmu-miR-466n-5p, mmu-miR-466o-3p, mmu-miR-466p-3p, mmu-miR-466p-5p, mmu-miR-466q, mmu-miR-467b-5p, mmu-miR-467e-5p, mmu-miR-467f, mmu-miR-467g, mmu-miR-467h, mmu-miR-470-5p, mmu-miR-471-3p, mmu-miR-471-5p, mmu-miR-484, mmu-miR-485-3p, mmu-miR-485-5p, mmu-miR-488-3p, mmu-miR-490-3p, mmu-miR-491-5p, mmu-miR-493-3p, mmu-miR-494-3p, mmu-miR-495-3p,
mmu-miR-497b, mmu-miR-499-5p, mmu-miR-500-3p, mmu-miR-501-3p, mmu-miR-501-5p, mmu-miR-503-5p, mmu-miR-509-5p, mmu-miR-5098, mmu-miR-5099, mmu-miR-5101, mmu-miR-5107-5p, mmu-miR-511-3p, mmu-miR-511-5p, mmu-miR-5110, mmu-miR-5113, mmu-miR-5116, mmu-miR-5119, mmu-miR-5121, mmu-miR-5123, mmu-miR-5125, mmu-miR-5127, mmu-miR-5129-5p, mmu-miR-5130, mmu-miR-5135, mmu-miR-532-3p,
mmu-miR-532-5p, mmu-miR-539-3p, mmu-miR-540-3p, mmu-miR-541-5p, mmu-miR-543-3p, mmu-miR-544-3p, mmu-miR-544-5p, mmu-miR-546, mmu-miR-547-3p, mmu-miR-568, mmu-miR-582-5p, mmu-miR-590-3p, mmu-miR-592-5p, mmu-miR-615-5p, mmu-miR-653-5p, mmu-miR-654-3p, mmu-miR-654-5p, mmu-miR-664-3p, mmu-miR-665-3p, mmu-miR-668-3p, mmu-miR-669a-3-3p, mmu-miR-669a-3p, mmu-miR-669a-5p, mmu-miR-669b-5p, mmu-miR-669c-3p,
mmu-miR-669f-3p, mmu-miR-669f-5p, mmu-miR-669h-5p, mmu-miR-669i, mmu-miR-669j, mmu-miR-669l-5p, mmu-miR-669m-3p, mmu-miR-669m-5p, mmu-miR-669n, mmu-miR-669o-3p, mmu-miR-669p-5p, mmu-miR-670-5p, mmu-miR-672-5p, mmu-miR-673-5p, mmu-miR-674-5p, mmu-miR-675-3p, mmu-miR-677-5p, mmu-miR-679-3p, mmu-miR-680, mmu-miR-683, mmu-miR-684, mmu-miR-686, mmu-miR-687, mmu-miR-690, mmu-miR-692,
mmu-miR-693-3p, mmu-miR-694, mmu-miR-695, mmu-miR-6951-3p, mmu-miR-698-3p, mmu-miR-7013-3p, mmu-miR-703, mmu-miR-705, mmu-miR-706, mmu-miR-709, mmu-miR-7116-3p, mmu-miR-712-5p, mmu-miR-717, mmu-miR-741-3p, mmu-miR-742-3p, mmu-miR-743a-3p, mmu-miR-743b-3p, mmu-miR-758-3p, mmu-miR-759, mmu-miR-760-3p, mmu-miR-762, mmu-miR-7650-3p, mmu-miR-7a-1-3p, mmu-miR-7a-2-3p, mmu-miR-7a-5p,
mmu-miR-7b-5p, mmu-miR-804, mmu-miR-874-3p, mmu-miR-875-3p, mmu-miR-876-5p, mmu-miR-879-5p, mmu-miR-882, mmu-miR-883a-3p, mmu-miR-883b-3p, mmu-miR-9-5p, mmu-miR-92a-3p, mmu-miR-93-5p, mmu-miR-96-5p

microRNA set: negative regulation of DNA-templated transcription (GO:0045892)
